Organism: Drosophila melanogaster
Source: Alliance of Genome Resources disease annotations
Evidence codes: IEA electronic annotation

Associated genes (3):
- CD98hc (CD98 heavy chain): marker via orthology, IEA based on SLC3A2 (Hsa)
- JhI-21 (Juvenile hormone Inducible-21): marker via orthology, IEA based on SLC7A5 (Hsa)
- mnd (minidiscs): marker via orthology, IEA based on SLC7A5 (Hsa)

Disease: lung pleomorphic carcinoma
A pleomorphic carcinoma that is characterized by the presence of malignant glandular or squamous cells associated with malignant giant and spindle cells and that is located in the lung.
Identifier: DOID:0080899
Parent terms: is a lung carcinoma; is a pleomorphic carcinoma
